microRNA set: Nat8f4
Species: Mus musculus
Database: miEAA, miRTarBase mature

microRNAs (20):
mmu-miR-1187, mmu-miR-1198-5p, mmu-miR-19a-3p, mmu-miR-19b-3p, mmu-miR-466a-5p, mmu-miR-466d-5p, mmu-miR-466e-5p, mmu-miR-466h-5p, mmu-miR-466i-5p, mmu-miR-466j, mmu-miR-466k, mmu-miR-466l-5p, mmu-miR-466m-5p, mmu-miR-466n-5p, mmu-miR-466p-5p, mmu-miR-511-3p, mmu-miR-669a-3-3p, mmu-miR-669a-3p, mmu-miR-669m-5p, mmu-miR-669o-3p
